Organism: Drosophila melanogaster
Source: Gene Ontology annotations
Aspect: molecular function
Evidence codes: IBA biological aspect of ancestor; IDA direct assay; IEA electronic annotation

Genes annotated directly (1):
- Dhod: enables, IDA PMID:7854318; IEA; IBA

GO term: dihydroorotate dehydrogenase activity
Catalysis of the reaction: (S)-dihydroorotate + A = AH(2) + orotate.
Identifier: GO:0004152
Parent terms: is a oxidoreductase activity, acting on the CH-CH group of donors
Child terms with annotated genes: dihydroorotate dehydrogenase (quinone) activity (1)
